Organism: Nakaseomyces glabratus CBS 138
Source: Gene Ontology annotations
Aspect: molecular function
Evidence codes: IEA electronic annotation

Genes annotated directly (1):
- FAA1: enables, IEA

GO term: palmitoyl-CoA ligase activity
Catalysis of the reaction: ATP + palmitic acid + CoA = AMP + diphosphate + palmitoyl-CoA.
Identifier: GO:0090433
Synonyms: palmitoyl-CoA synthetase activity
Parent terms: is a long-chain fatty acid-CoA ligase activity
